Compound: TETRODOTOXIN
Species: Homo sapiens
Database: Probes & Drugs

Targets (10):
- SCN10A (sodium voltage-gated channel alpha subunit 10): biochemical pActivity 8.74
- SCN11A (sodium voltage-gated channel alpha subunit 11): biochemical pActivity 6.0
- SCN1A (sodium voltage-gated channel alpha subunit 1): biochemical pActivity 8.0; cellular pActivity 8.39
- SCN2A (sodium voltage-gated channel alpha subunit 2): biochemical pActivity 8.0; cellular pActivity 7.85
- SCN3A (sodium voltage-gated channel alpha subunit 3): biochemical pActivity 7.82; cellular pActivity 8.4
- SCN4A (sodium voltage-gated channel alpha subunit 4): biochemical pActivity 7.6; cellular pActivity 8.12
- SCN5A (sodium voltage-gated channel alpha subunit 5): biochemical pActivity 5.7; cellular pActivity 5.7
- SCN7A (sodium voltage-gated channel alpha subunit 7): biochemical pActivity 8.74
- SCN8A (sodium voltage-gated channel alpha subunit 8): biochemical pActivity 8.74
- SCN9A (sodium voltage-gated channel alpha subunit 9): biochemical pActivity 7.6; cellular pActivity 8.22
